Megacystis microcolon intestinal hypoperistalsis syndrome
Homo sapiens, Enrichr library Rare Diseases AutoRIF Gene Lists

Set type: genes associated with a disease
Resource: https://amp.pharm.mssm.edu/geneshot/

Genes (15):
ACTA2, ACTG2, BAX, C3, CIC, GRP, KIT, LARS1, LMOD1, MYH11, MYL9, MYLK, PGP, POLE, VIP
